# Mecom (MDS1 and EVI1 complex locus)

Organism: Mus musculus
Source: RegNetwork

Targets (1807):
mmu-miR-132-3p, Sorcs1, mmu-miR-698-3p, Snord70, Mir451a, Mir3966, Mir6358, Hoxc4, Slc35d1, Ahnak, mmu-miR-3078-3p, mmu-miR-802-5p, Mir6379, Mir28c, 4930412B13Rik, Gm9871, Plekhg3, Abcb6, Pigbos1, Pdha2, Mir5124a, Vgll4, Fsbp, Fam219a, E2f7,
mmu-miR-543-5p, Cap1, mmu-miR-380-5p, Myct1, Tbx15, 1700071K01Rik, Lrif1, Pmfbp1, Slc9a8, mmu-miR-493-3p, mmu-miR-770-3p, Mir6350, mmu-miR-21a-5p, 1110015O18Rik, Dlx1as, Mir669n, mmu-miR-874-3p, Nr1h4, Nos1ap, Pick1, mmu-miR-3062-5p, Sacm1l, Vcpkmt, AU021034, mmu-miR-191-5p,
4930487H11Rik, mmu-miR-3089-3p, mmu-miR-33-3p, mmu-miR-468-3p, mmu-miR-421-5p, Tmem229a, Mss51, mmu-miR-669a-3p, Sgcd, Entpd4, Pcdh8, Slc1a4, Kntc1, mmu-miR-3068-3p, Enpep, mmu-miR-1247-3p, Il22ra1, Snord95, Atg13, Foxp4, Mir3470b, mmu-miR-5624-3p, Tsen34, Tns2, Or2w4,
mmu-miR-494-5p, Junb, Mir1963, Gm16576, mmu-miR-27b-5p, mmu-miR-467e-3p, Efs, Mir1247, Arhgef38, Otol1, mmu-miR-503-5p, mmu-miR-203-3p, Mllt10, mmu-miR-495-5p, Vps35, Magi1, mmu-let-7g-3p, Rhobtb1, Gm13375, Dctd, mmu-miR-34c-3p, Etl4, mmu-miR-137-3p, Map2k7, Mir5114,
mmu-miR-486-3p, mmu-miR-6540-5p, mmu-miR-1941-3p, Foxo1, Rtn3, mmu-miR-125b-2-3p, Celf3, Mir5097, Daw1, Il34, Mir5104, Dpy19l1, Cxcr6, mmu-miR-450b-5p, Sp6, Ube2q2, Cmya5, mmu-miR-770-5p, mmu-miR-155-5p, Mir6342, Mir3965, Plekha6, Gm10578, Tmem209, Hcar1,
mmu-miR-466o-3p, Sfxn5, mmu-miR-34c-5p, mmu-miR-672-3p, mmu-let-7f-2-3p, mmu-miR-3058-5p, mmu-miR-3095-3p, Cntrl, Otx2os1, mmu-miR-467b-3p, mmu-miR-3076-3p, Ccdc30, Grwd1, St6galnac5, mmu-miR-137-5p, mmu-miR-224-3p, Mir21b, Dio3, mmu-miR-24-3p, Hspb2, Fdx2, mmu-miR-3057-5p, Ugp2, Celf2, C7,
Mir599, Dcc, mmu-miR-669l-5p, Sass6, Mlh1, mmu-miR-1224-5p, Lmo4, mmu-miR-208a-5p, Mir6385, Cnot2, mmu-miR-376c-3p, mmu-miR-325-3p, mmu-miR-449c-5p, Mapk8, Usp53, mmu-miR-3082-5p, Dlx1, mmu-miR-26a-2-3p, Lce6a, Fmr1, Thbs2, Mir6365, Mir1952, Tet3, mmu-miR-344b-3p,
mmu-miR-693-3p, Mir5135, Lrrc2, mmu-miR-146b-5p, Rps4x, mmu-miR-15a-3p, Fabp12, mmu-miR-18b-3p, mmu-miR-3087-5p, Ahcyl2, Gpr137c, Phtf1, Hagh, Twnk, Hoxc12, mmu-miR-376c-5p, mmu-miR-425-3p, Or8j3, Krtap3-2, Cutc, Hdac1, Ppbp, mmu-miR-3099-5p, Samd4, Usp37,
Gm15760, mmu-miR-150-3p, mmu-miR-224-5p, Mir218-1, mmu-miR-1947-5p, Otx1, Esrrg, Glra3, mmu-miR-10b-5p, Fancg, Mir1899, Ppp1r2-ps9, Rpl36al, Pparg, Timeless, Skor1, mmu-miR-449a-3p, Slitrk1, Mir681, mmu-miR-344d-3p, 2310010J17Rik, Nectin3, Gm10677, Or1r1, Lrrc72,
mmu-miR-187-3p, Mir6405, Cops5, Aif1l, mmu-miR-466m-3p, Klhl18, Tmem101, mmu-miR-485-3p, Dus2, Gp9, Tnfsf13b, mmu-miR-1193-5p, Lcp1, mmu-miR-493-5p, mmu-miR-677-5p, Mir450-1, Slc27a3, Mrc2, Klf14, mmu-miR-153-5p, mmu-miR-3104-3p, mmu-miR-149-3p, Mir1931, Robo1, Gdf9,
H4c14, Krtap9-3, mmu-miR-26a-5p, mmu-miR-669d-3p, mmu-miR-370-3p, mmu-miR-3074-1-3p, Mir3964, Grik4, mmu-miR-467a-3p, Tbx4, Mir6415, mmu-miR-3100-3p, mmu-miR-101b-5p, Erf, Ankrd53, mmu-miR-679-5p, Slc4a2, 2810403D21Rik, 9430021M05Rik, Smim43, mmu-miR-701-3p, Mgme1, Mnmip1, Tsc22d2, mmu-miR-208a-3p,
Rtkn2, Vps4a, 5430402O13Rik, Mir34c, Csn2, mmu-miR-299a-3p, Wasl, Mir1958, Gm14204, Mir1195, Usp2, Mir6414, Mrps23, Epx, Shpk, Leng8, Mir496b, Ephb1, Ppp1r3a, Cuta, mmu-miR-5620-3p, 1600023N17Rik, mmu-miR-199a-5p, Ttr, Mir10b,
Qtrt2, mmu-miR-466i-3p, Gm10768, 4932413F04Rik, Snapc5, Zfp516, Pcdh9, Usf1, Pycr2, Septin7, mmu-miR-3062-3p, Clec16a, Phyhipl, mmu-miR-30a-3p, mmu-miR-133a-5p, Rfx6, mmu-miR-544-3p, 4930524C18Rik, Zfp608, Cd40lg, Nfkbie, Mir682, mmu-miR-100-3p, Pbx3, Tbx19,
mmu-miR-203-5p, mmu-let-7i-3p, Gps2, mmu-miR-140-3p, mmu-miR-148b-5p, Dmp1, mmu-miR-3074-5p, Spire1, Setd1b, mmu-miR-379-3p, mmu-miR-193a-3p, Tekt5, Mir6399, Elp1, mmu-miR-16-5p, mmu-miR-34b-5p, Fank1, 9030612E09Rik, Muc15, Mir453, Evx1os, mmu-miR-16-2-3p, mmu-miR-134-5p, Get3, mmu-miR-21a-3p,
Scpppq1, Rxfp1, mmu-miR-702-5p, Mir6361, Gm10658, AU022793, mmu-miR-10b-3p, Mir5127, mmu-miR-1929-5p, mmu-miR-3107-3p, Mir710, Mir2861, Gpr174, mmu-miR-138-5p, mmu-let-7c-1-3p, Rex1bd, Dnmt3l, Ltbp1, Inpp5k, Arb2a, Polr2h, Mfsd11, Osr1, Spem2, mmu-miR-328-5p,
mmu-miR-532-3p, Mir5123, mmu-let-7b-5p, mmu-miR-466l-3p, mmu-miR-17-3p, Rtcb, Frs3os, Gm16294, Cog5, A930012L18Rik, Sorbs2os, mmu-miR-1930-5p, Peg3os, Tomm6os, Hamp, mmu-miR-381-3p, mmu-miR-872-3p, mmu-miR-340-5p, Rhob, Mdfic2, Vasn, Or2c1, Sem1, Arhgap27, Mir6352,
Tmem168, 4930528A17Rik, Calr, mmu-miR-206-3p, Arf6, Napa, mmu-miR-669m-3p, Gtpbp3, mmu-miR-466n-5p, mmu-miR-1251-5p, mmu-miR-1943-5p, mmu-miR-677-3p, mmu-miR-3060-3p, Phex, Vkorc1l1, Spred1, 8430429K09Rik, Nptx2, Hsd17b8, Adamts6, 4930563E18Rik, mmu-miR-206-5p, mmu-miR-185-3p, mmu-miR-133b-3p, Tlr5,
mmu-miR-99b-5p, Ccdc121, 4930426L09Rik, mmu-miR-188-3p, Or13c3, Mir133a-1, mmu-miR-668-5p, mmu-miR-294-5p, mmu-miR-181b-1-3p, mmu-miR-3100-5p, Psmc1, Mea1, Hexd, Or4x6, Pabpc6, Pank1, mmu-miR-3094-5p, mmu-miR-3089-5p, AI854517, Arl14ep, Pard3, mmu-miR-19b-3p, Gpc3, Ccdc15, Cyp26c1,
1700007P06Rik, mmu-miR-181d-5p, Ctbp1, mmu-miR-450a-2-3p, Mir6371, Ric8b, Mir5106, mmu-miR-181d-3p, mmu-miR-23b-3p, Clmn, mmu-miR-196b-5p, mmu-miR-452-3p, 4933436E23Rik, mmu-miR-547-5p, Clstn2, Akr1b1, mmu-miR-3076-5p, mmu-miR-100-5p, 3200001D21Rik, mmu-miR-28a-5p, Arid5b, Rufy3, Cplx3, Lhx9, Mir30c-2,
Hoxc9, mmu-miR-3069-3p, Ric3, Zpld1, mmu-miR-199a-3p, Bmp10, Or6n1, mmu-miR-1948-5p, mmu-miR-3110-5p, mmu-miR-466l-5p, 2610206C17Rik, Creb1, Tmem51, Mir6417, mmu-miR-190b-5p, mmu-miR-129-1-3p, mmu-miR-295-3p, mmu-miR-873a-5p, mmu-miR-5627-3p, mmu-miR-5618-5p, Adamts15, Krt39, mmu-miR-106a-3p, Thpo, 4930509K18Rik,
Hoxd12, Amigo1, Mir542, mmu-miR-219-2-3p, Mir694, Nr6a1, mmu-miR-211-5p, Phactr3, mmu-miR-505-5p, mmu-miR-365-1-5p, 4933417E11Rik, mmu-miR-3090-5p, Mrpl1, mmu-miR-19b-2-5p, Exph5, Mir1906-1, Pcdhb19, Trps1, mmu-miR-149-5p, Kctd12, mmu-miR-148a-3p, Mir135a-2, mmu-miR-323-5p, Npc2, mmu-miR-124-3p,
mmu-miR-743a-3p, mmu-miR-30c-5p, Tmem208, Hspb3, Mir5100, AU016765, Rps6ka6, 9430019J16Rik, Lrrc17, Lrrtm3, Gm11529, Ric8a, Mir6356, mmu-miR-101a-5p, Bend5, mmu-miR-129-5p, mmu-miR-5627-5p, A530065N20Rik, mmu-miR-1897-3p, Hoxc11, Spcs2, Pdlim4, mmu-miR-878-3p, Hemgn, mmu-miR-875-3p,
mmu-miR-3078-5p, mmu-miR-483-5p, Slc22a8, Kiz, Adgrf4, mmu-miR-33-5p, Gm13889, Pim2, Myo7b, mmu-miR-92b-5p, Slc25a14, Gm12130, Or9i2, Mir6420, Npbwr1, mmu-miR-293-3p, Snora19, mmu-miR-300-3p, Snora36b, Mir717, mmu-miR-466e-5p, mmu-miR-208b-3p, Mir6341, S100pbp, mmu-miR-181c-5p,
Mtmr10, mmu-miR-219-5p, Smc6, mmu-miR-423-5p, Glce, mmu-miR-743b-5p, Gm5901, Ndst2, Trpc4, mmu-miR-3107-5p, Eml5, F420014N23Rik, mmu-miR-1251-3p, mmu-miR-654-3p, mmu-miR-1186b, Or4c35, mmu-miR-216a-3p, mmu-miR-346-5p, mmu-miR-216a-5p, mmu-miR-3082-3p, mmu-miR-3060-5p, Morc2a, 1700123O21Rik, mmu-miR-652-5p, Hapln3,
Mir2139, Tspan14, Arhgef1, mmu-miR-679-3p, mmu-miR-3059-3p, Jchain, Jrkl, mmu-miR-181a-1-3p, mmu-miR-143-3p, mmu-miR-467b-5p, mmu-miR-425-5p, Map1lc3a, Mir6374, Mir761, mmu-miR-341-3p, Mir5126, 1700111N16Rik, Gm6416, Mir546, Rpl30, mmu-miR-693-5p, Mir882, mmu-miR-574-3p, Efcab15, Mir34b,
Stx16, Mir6335, Trp63, Spink13, 2610528J11Rik, mmu-miR-539-3p, Tomm40l, mmu-miR-3113-3p, Cyth2, mmu-miR-134-3p, Fbxl8, mmu-miR-1929-3p, Cog6, Hoxd4, Lrig3, Zeb2os, Eno4, Or8u8, Elavl2, Swap70, mmu-miR-188-5p, mmu-miR-344b-5p, Mir6394, mmu-miR-3057-3p, Tab3,
mmu-miR-194-2-3p, Irx5, mmu-miR-15b-5p, Gadd45a, 5330439B14Rik, mmu-miR-455-3p, Exosc9, mmu-miR-16-1-3p, mmu-miR-1948-3p, Ctbp2, mmu-miR-3103-5p, mmu-miR-669k-3p, mmu-miR-297a-5p, mmu-miR-421-3p, Crct1, Mir719, Sox2ot, mmu-miR-574-5p, mmu-miR-511-5p, Grn, mmu-miR-3067-5p, mmu-miR-1a-3p, mmu-miR-871-3p, mmu-miR-23b-5p, Or2w6,
Csnk2a2ip, Mir759, Otogl, mmu-miR-351-3p, Mir3083, mmu-miR-466b-5p, mmu-miR-669o-5p, mmu-miR-1943-3p, Mir6406, Gabrb1, mmu-miR-143-5p, Mapk1ip1l, 1500009L16Rik, mmu-miR-214-3p, mmu-miR-741-3p, Mir5116, H2al3, mmu-miR-30a-5p, D830026I12Rik, mmu-miR-5615-3p, Tmem65, Tstd1, Otud5, Spry3, mmu-miR-376a-3p,
mmu-miR-3103-3p, Mir181b-1, mmu-miR-702-3p, Plcxd3, mmu-miR-28a-3p, Mir6397, Ddx5, mmu-miR-299b-3p, Mir5113, Pldi, Dennd2b, Mir208a, mmu-miR-495-3p, Fbxl5, mmu-miR-329-3p, mmu-miR-212-5p, 1600014C10Rik, Mir450b, mmu-miR-1249-5p, Pxk, Dusp13, Nsd3, Fabp2, Gm6878, Gpx3,
mmu-miR-615-3p, Rmi2, Mir707, Bmpr1b, mmu-miR-6418-3p, Ece2, Pkhd1l1, mmu-miR-6416-3p, Decr2, mmu-miR-187-5p, Pipox, mmu-miR-3086-5p, Mir5709, Fbxw11, mmu-miR-3067-3p, Slc16a1, Ubap1l, Sobp, Mir1900, mmu-miR-151-3p, Mir664, Mir5118, St8sia4, mmu-miR-6416-5p, Smad1,
Ttll7, Nrp2, mmu-miR-669b-3p, Il4, Dmkn, Arhgap26, Jarid2, Bbs12, Mir105, Nr4a2, Dhrs11, Pmpca, Cdh24, Hdac2, mmu-miR-196b-3p, Lmo3, Trim9, Lrrc51, Mir6239, Oprd1, Mir5108, mmu-miR-455-5p, Smtnl2, mmu-miR-379-5p, Bub1,
Atp2b4, Lonrf3, mmu-miR-450b-3p, Ina, Vps13d, Rfx7, mmu-miR-880-5p, mmu-miR-181a-5p, Ift52, Sipa1, Rgs22, mmu-miR-664-3p, mmu-miR-146b-3p, mmu-miR-378a-5p, Cpeb4, mmu-miR-3079-3p, Mir3072, Mir1907, 1700045H11Rik, Ankrd1, Ush1c, mmu-miR-27b-3p, mmu-miR-344c-3p, mmu-miR-1897-5p, Fgf11,
Gm5523, Siah3, mmu-miR-218-5p, mmu-miR-382-3p, mmu-miR-214-5p, Tbc1d4, mmu-miR-18b-5p, mmu-miR-684, Cacna1d, mmu-miR-3088-5p, Cd2ap, mmu-miR-1a-2-5p, Mir6377, mmu-miR-124-5p, Sall2, Tcf7l2, C630043F03Rik, mmu-miR-466n-3p, mmu-miR-758-5p, Ubl5, mmu-miR-374b-3p, Srms, Il7, mmu-miR-674-5p, Smpx,
Tubgcp4, mmu-miR-3098-5p, Prps1l1, mmu-miR-98-5p, Myoz2, mmu-miR-543-3p, mmu-miR-216b-3p, mmu-miR-3088-3p, Eed, mmu-miR-669a-5p, Tdrd1, mmu-miR-9-5p, Lix1l, Pygl, Nell1os, Copg1, Mir450-2, Mir873b, Lcor, mmu-miR-669m-5p, mmu-miR-488-5p, Sulf1, Rag1, mmu-miR-5115, mmu-miR-666-5p,
mmu-miR-9-3p, Or1q1, 4930449E01Rik, mmu-miR-487b-3p, Pou3f4, mmu-miR-135a-5p, mmu-miR-466f-3p, Hs3st2, Skap2, mmu-miR-125a-3p, mmu-miR-669d-2-3p, mmu-let-7c-2-3p, mmu-miR-544-5p, Cfap97, mmu-miR-29b-1-5p, mmu-miR-184-5p, mmu-miR-466g, Gm12191, mmu-miR-669f-5p, Or11q2, Prr9, mmu-miR-802-3p, Ccdc154, mmu-miR-380-3p, Hoxb5,
Mir804, Mir6378, Upp2, Ramp2, Ucp1, Aste1, mmu-miR-668-3p, mmu-miR-338-3p, mmu-miR-466p-5p, Relb, Mir5112, Nrep, Col4a5, Clca2, Sh2d1a, mmu-miR-872-5p, Nisch, mmu-miR-1188-5p, mmu-miR-217-3p, mmu-miR-365-3p, Mir713, Ndufaf7, Dctn5, mmu-miR-370-5p, Acss2os,
G530011O06Rik, mmu-miR-692, Calml3, mmu-miR-542-5p, Gm4894, Kctd16, 5031434C07Rik, Nectin4, Mir1896, Spry2, mmu-miR-17-5p, mmu-miR-196a-2-3p, Mir3473e, mmu-miR-361-5p, Tuft1, Mir704, Shisa6, mmu-miR-212-3p, mmu-miR-5621-3p, Shkbp1, Tm2d3, Evx2, Gm17066, 4930527G23Rik, mmu-miR-1947-3p,
Abcb7, mmu-miR-758-3p, Snord61, mmu-miR-486-5p, mmu-miR-3113-5p, Epb41, Pknox2, mmu-miR-222-5p, Slc25a40, Zc2hc1b, Gm6644, 1700123O12Rik, mmu-miR-1957a, Mir6380, Ccdc34, mmu-miR-325-5p, mmu-miR-295-5p, mmu-miR-341-5p, C1qtnf7, Ckap5, mmu-miR-219-1-3p, Mrpl14, Marveld1, mmu-miR-3075-5p, mmu-miR-669h-5p,
Nmnat3, Mir669j, Lmtk2, Snord96a, Gm20337, mmu-miR-299a-5p, Cd37, D830013O20Rik, Or11n2, mmu-miR-126-5p, Plcb2, Ccdc159, Vcp, mmu-miR-199b-3p, Mmp27, Mab21l3, Cntn3, 3110040N11Rik, B130024G19Rik, mmu-miR-509-5p, Ptprf, Pinx1, mmu-miR-3083-3p, Slc25a17, Ncoa2,
Mir15b, mmu-miR-3072-3p, mmu-miR-201-3p, mmu-miR-1198-3p, Mir30f, Msh4, mmu-miR-345-5p, 9330182O14Rik, Mir3961, mmu-miR-1839-3p, H2ap, mmu-miR-466p-3p, D7Ertd443e, mmu-miR-3083-5p, Mir181a-1, mmu-miR-190b-3p, mmu-miR-5621-5p, Tgfbr3l, Pdlim1, Mir324, Irf4, Mir378b, Cdc42se2, mmu-miR-335-3p, Bace2,
1700086O06Rik, mmu-miR-191-3p, Mir6370, Gabra3, Tmem123, 1700125G22Rik, mmu-miR-1247-5p, Slc25a26, mmu-miR-20b-5p, Ncoa1, Fap, Emp3, 1700030L20Rik, 9630013A20Rik, Dtd2, Zfpm1, mmu-miR-128-3p, A630095N17Rik, Mir1938, Afap1l1, mmu-miR-701-5p, D330041H03Rik, Supv3l1, Itgae, Tstd2,
Ppp4r3c2, Nkain2, Svil, Mir6368, mmu-miR-744-3p, mmu-miR-450a-5p, mmu-miR-196a-5p, mmu-miR-3095-5p, Mir5130, mmu-miR-30c-2-3p, 4930547E08Rik, Dop1a, mmu-miR-3572-5p, mmu-miR-152-3p, Egln1, Whrn, Cnot12, Sema5a, Or6c75, mmu-miR-381-5p, Bbs10, Smarce1, Mir5710, 2900092D14Rik, Trim10,
Slc26a10, Mapk10, mmu-miR-335-5p, Mir6384, mmu-miR-199b-5p, Aifm3, Filip1l, Pax6, mmu-miR-24-1-5p, mmu-miR-466o-5p, Mir6349, mmu-miR-466i-5p, mmu-miR-297a-3p, mmu-miR-466e-3p, mmu-miR-338-5p, Rybp, mmu-miR-877-5p, Pitx2, mmu-miR-883b-5p, Dthd1, mmu-miR-708-3p, BC039771, Bcl9l, mmu-miR-201-5p, Zswim1,
Klc2, mmu-miR-3075-3p, Dcaf11, Sall1, mmu-miR-466m-5p, Gab1, Mir5046, Stard10, Kcnh8, Macroh2a3, mmu-miR-133b-5p, Mir5136, Mir3067, Zfp523, Ifnb1, AA387883, mmu-miR-324-5p, Cacna1e, mmu-miR-5624-5p, mmu-miR-344d-1-5p, mmu-miR-465a-5p, Gm13710, Rbpjl, Elk4, Mir488,
Cybb, Zfp474, Fhl2, Vamp3, Eif3g, Zranb2, mmu-miR-138-2-3p, Ubfd1, Recql5, Sphk1, mmu-miR-669f-3p, Mir196a-2, Nxph4, Fam181b, Gng11, Neurog2, Fut8, mmu-miR-376a-5p, Dhx8, mmu-miR-873a-3p, Gnai3, 4930544D05Rik, Mir467f, Hypk, Clec9a,
H6pd, Asb12, Dcaf12l2, Zmynd11, Nkx2-2os, Ciao2a, Foxq1, mmu-miR-300-5p, Grxcr1, mmu-miR-467c-5p, mmu-miR-450a-1-3p, 1810010H24Rik, Six3os1, Pik3r5, Acap3, Epha8, Mir6409, St8sia2, Or51r1, Rag2, Idh1, mmu-miR-190a-3p, Mir5133, Gsx1, Irs2,
Mir133c, Gmfg, mmu-miR-669b-5p, Or6p1, Mir5121, Tmem81, mmu-miR-153-3p, Klhl38, Mir344i, mmu-miR-194-5p, Tdp1, Zswim2, mmu-miR-674-3p, Vwa7, mmu-miR-374b-5p, Dennd1b, Enc1, Ppp2r5e, mmu-miR-1198-5p, Tamalin, mmu-miR-361-3p, Atp8b5, Noct, mmu-miR-218-1-3p, mmu-miR-547-3p,
2410124H12Rik, mmu-miR-15a-5p, mmu-miR-669a-3-3p, mmu-miR-3085-5p, mmu-miR-20b-3p, Mir697, Zranb3, mmu-miR-708-5p, mmu-miR-470-5p, mmu-miR-3471, Lef1, Krtap6-2, Vps39, mmu-miR-1199-5p, mmu-miR-485-5p, AI507597, Mir6345, mmu-miR-871-5p, mmu-miR-322-5p, D130009I18Rik, Sox2, Mir3087, Pomgnt2, mmu-miR-743a-5p, mmu-miR-344c-5p,
mmu-miR-30e-3p, Josd1, 4930505G20Rik, mmu-miR-378a-3p, mmu-miR-6540-3p, mmu-miR-135a-2-3p, Dgkk, Zfp512, mmu-miR-155-3p, Klf9, Cdh22, Cep350, mmu-miR-106a-5p, Gm12695, Rtn4rl2, Mir5125, mmu-miR-466c-3p, Palb2, Vac14, Zfp366, mmu-miR-145a-5p, Rgs7bp, 4930419G24Rik, Mecom, mmu-miR-683,
Zmynd10, mmu-miR-878-5p, Mir467g, Mir1971, Lce1m, mmu-miR-340-3p, Cab39, mmu-miR-487b-5p, 4930503L19Rik, Ank2, Gsc, mmu-miR-3101-5p, Nsg1, Ythdf1, Mycbp2, Fat1, mmu-let-7g-5p, Frey1, mmu-miR-467c-3p, mmu-miR-669l-3p, Trp53tg5, mmu-miR-5617-5p, Slc39a7, mmu-miR-615-5p, Atp6v1b2,
Prickle2, mmu-miR-669h-3p, Bcl11a, Slc22a23, mmu-miR-3079-5p, Eral1, Gm10248, mmu-miR-1941-5p, Golga1, Pcdh10, Mical2, Xrcc5, Atp1a2, Nudt16l1, Strn3, Hoxd8, mmu-let-7b-3p, Ptprc, mmu-miR-125b-1-3p, mmu-miR-29b-3p, Cdkn3, Med30, Fnbp1, Fyn, Slc4a11,
Cep95, Cyp20a1, mmu-miR-449c-3p, Kcnk5, Mir28b, Cdk5r2, mmu-miR-320-3p, mmu-miR-126-3p, Polg2, mmu-miR-122-3p, Mir6244, Fyb1, Mir467h, Mir1905, A730090N16Rik, mmu-miR-144-5p, Myh2, Hivep1, Cntrob, Dock6, mmu-miR-383-5p, mmu-let-7e-3p, 3110021A11Rik, Myot, Sulf2,
Slc7a14, Ctnna3, mmu-miR-3104-5p, Nap1l5, Gm9376, Col8a1, Wls, mmu-miR-669o-3p, mmu-miR-190a-5p, mmu-miR-3059-5p, Kel, mmu-miR-184-3p, Nras, mmu-miR-669d-5p, mmu-miR-148a-5p, Tmem71, mmu-miR-3112-5p, mmu-miR-494-3p, mmu-miR-1955-3p, mmu-miR-344d-3-5p, mmu-miR-92b-3p, 9530027J09Rik, Creb3l2, mmu-miR-192-5p, Snord69,
mmu-miR-293-5p, Pcdh19, Snrpb2, mmu-miR-185-5p, Smad2, Cav2, mmu-miR-181c-3p, Pou2f3, Prkaa1, Slc39a8, Pfdn5, Brd4, Pa2g4, mmu-miR-698-5p, Klf6, Fhl1, Tead4, Dlc1, mmu-miR-29a-3p, mmu-miR-1249-3p, mmu-miR-539-5p, Teshl, Mgat4c, mmu-miR-324-3p, Lurap1,
mmu-miR-466h-5p, Pik3c2a, mmu-miR-465a-3p, Ccdc34os, mmu-miR-875-5p, Tcte2, Mir6237, Mir669g, Gm11627, mmu-miR-511-3p, Slc25a2, Riok1, Deptor, mmu-miR-383-3p, Tigd4, 4933430M04Rik, mmu-miR-744-5p, mmu-miR-3058-3p, Mir3085, Mir767, Vps41, Igdcc3, Efna3, Fam237b, mmu-miR-654-5p,
mmu-miR-452-5p, Agbl4, Sfmbt2, Adam23, mmu-miR-125b-5p, Mrpl50, mmu-miR-92a-2-5p, mmu-miR-99b-3p, C8b, mmu-miR-669e-5p, mmu-miR-122-5p, Ankrd16, Mir451b, mmu-let-7f-5p, Khdrbs2, mmu-miR-1930-3p, Nrg1, Mir6400, Dio3os, mmu-let-7i-5p, Pgap1, Fhl4, mmu-miR-467a-5p, mmu-miR-1839-5p, Mir669i,
Hacd4, mmu-miR-468-5p, Mgat1, Slain1, Pcdha9, Alkbh3os1, mmu-miR-3094-3p, Spink4, Chct1, mmu-miR-466f-5p, mmu-miR-294-3p, mmu-let-7c-5p, Gpr33, Triml1, mmu-miR-376b-5p, Fbxl9, AU040972, mmu-miR-466h-3p, Gm5485, Mir6402, Isca2, Glud1, Mir1a-2, mmu-miR-344g-3p, Dio2,
Syne1, mmu-miR-322-3p, Mir3960, Cplx4, mmu-miR-30c-1-3p, Pigm, Elavl4, Lrp1, mmu-miR-1197-3p, Mir2136, Sema3e, Satb1, Mir1904, Slc2a2, Zscan12, mmu-miR-125a-5p, mmu-miR-483-3p, mmu-miR-351-5p, mmu-miR-3090-3p, Wdr46, Gpx8, Pi16, Lce1k, Psd3, Gramd1c,
mmu-miR-1188-3p, Me3, mmu-miR-328-3p, Syt12, Or5o1, Cpb1, Nbl1, Ntng1, Ghrh, Egfl6, mmu-miR-666-3p, mmu-miR-532-5p, 4933436I01Rik, mmu-miR-5617-3p, Zfp503, mmu-miR-208b-5p, Cxxc4, mmu-miR-1224-3p, Epas1, mmu-miR-140-5p, mmu-miR-652-3p, mmu-miR-672-5p, Mir6407, Fgf8, Ankrd34a,
Cited4, Mir16-2, Cntnap2, Runx1t1, Hapln1, Snord8, mmu-miR-667-3p, mmu-miR-3069-5p, Agbl2, mmu-miR-466b-3p, Or51e2, Sh3kbp1, Il7r, 2700069I18Rik, mmu-miR-192-3p, Agpat4, Crnde, 4930417O22Rik, Mir6411, Trim46, Slc35c1, Ppp2r1b, Acp2, Bin2, Fut1,
mmu-miR-503-3p, Mir6344, 1700024B18Rik, Mir6367, mmu-miR-1955-5p, Spmip5, Ptpa, mmu-miR-29a-5p, Fam72a, mmu-miR-3084-5p, mmu-miR-323-3p, Scarna2, mmu-miR-3087-3p, 3110099E03Rik, Pcdhga12, Col11a2, Pcdhac2, B3gnt2, mmu-miR-30e-5p, Dnttip1, mmu-let-7e-5p, Olfml3, 1810007C17Rik, Lysmd3, Mir6236,
Pde4b, Lrfn2, Myl3, 4933406K04Rik, Cyp7a1, Mir6363, Tex16, Mir6419, 2810013P06Rik, Mir1960, mmu-miR-3101-3p, Myoz3, Il17d, Plekha5, mmu-miR-1193-3p, 9530026F06Rik, mmu-miR-211-3p, Mir1897, mmu-miR-3572-3p, mmu-miR-883b-3p, Mir9-2, Dnajb5, Bpnt2, Tnfaip1, Prlr,
6330415B21Rik, mmu-miR-152-5p, Rps17, Gm10789, Tgfb3, mmu-miR-132-5p, Cat, mmu-miR-880-3p, Kbtbd8, Cnp, Mir709, Gm4791, Mir6366, Nid2, Lrrc74a, Mir687, Rfx3, mmu-miR-217-5p, Phf20l1, Snap25, Ush1g, mmu-miR-5615-5p, mmu-miR-3074-2-3p, Elp2, Epb41l5,
Pdxp, Gm2061, Ppp2r5c, mmu-miR-128-2-5p, Lmo2, Rab1, mmu-miR-3072-5p, 1600014C23Rik, Rspo2, mmu-miR-504-5p, Gm5820, Mup4, Agmo, Rgp1, Rilp, Or2w3, Hrct1, Bmp2, mmu-miR-667-5p, Ndufa8, mmu-miR-741-5p, Usp26, Lrrc36, mmu-miR-3068-5p, Ankrd7,
mmu-miR-505-3p, Nkd1, F730043M19Rik, Egfr, Mir100hg, mmu-miR-3084-3p, Abtb3, mmu-miR-92a-3p, mmu-miR-144-3p, mmu-miR-221-3p, Kirrel3, mmu-miR-145a-3p, Ep400, Eif5, Cdk14, mmu-miR-3085-3p, mmu-miR-470-3p, Mir1942, 1700061I17Rik, mmu-miR-142-5p, Scn3b, 9330188P03Rik, mmu-miR-3064-3p, mmu-miR-193a-5p, Psmd7,
mmu-miR-3086-3p, mmu-miR-101a-3p, Or2ag18, mmu-miR-5618-3p, Mir130c, mmu-miR-329-5p, Kcnd3, Mir466k, mmu-miR-3105-3p, mmu-miR-664-5p, mmu-miR-216b-5p, mmu-miR-411-5p, mmu-miR-876-3p, mmu-miR-3105-5p, 4930542C21Rik, Kcnj12, Mir6395, Aldh1a2, mmu-miR-101b-3p, mmu-miR-467e-5p, Spin4, mmu-miR-1199-3p, Mir6362, Or2k2, Tshb,
Ncdn, mmu-miR-466c-5p, Ofd1, Aplp1, Chd2, C330013E15Rik, Lsm2, mmu-miR-15b-3p, mmu-miR-463-3p, 4930544M13Rik, Nppc, Iftap, mmu-miR-423-3p, Pura, Gm9899, Mapk9, mmu-miR-411-3p, mmu-miR-3098-3p, Adra2c, Ackr2, Or9g20, Cadm2, Mir5098, Fos, Mir3076,
Mir1969, mmu-miR-98-3p, Ssbp1, mmu-miR-26a-1-3p, Mrto4, mmu-miR-449a-5p, Gba2, Hoxb1, Mtx2, mmu-miR-669k-5p, Eny2, mmu-miR-5620-5p, mmu-miR-3099-3p, mmu-miR-320-5p, 4930558K02Rik, Syf2, D430036J16Rik, Trappc3, mmu-miR-133a-3p, Spmip6, Elovl3, mmu-miR-1197-5p, mmu-miR-874-5p, mmu-miR-876-5p, Mir1898,
mmu-miR-3110-3p, Rgs1, Rps27, Nfs1, mmu-miR-221-5p, mmu-miR-6418-5p, Slc16a6, Sln, mmu-miR-509-3p, Mir6339, Rpl27a, Cntn5, Mir6538, Gm10336, Mir327, Kat6b, Pklr, Mir3064, mmu-miR-449b, mmu-miR-542-3p, mmu-miR-346-3p, Efl1, Vps37c, Gm15412, Rps6kb2,
Bche, Golm2, Sh2d4a, Dmpk, Matn3, Grin2a, Calcr, Mir6388, Or1s2, mmu-miR-463-5p, mmu-miR-743b-3p, Ccdc71l, Brd8, Mir3963, mmu-miR-488-3p, Gm6936, Zkscan1, Gm19689, Morf4l2, Esf1, Gm6116, Fgf7, Slc40a1, Mir6364, Ptprr,
mmu-miR-376b-3p, Mir1192, A430090L17Rik, Ddx25, mmu-miR-382-5p, mmu-miR-150-5p, Atg101, Mir6410, Galnt14, Pmvk, mmu-miR-34b-3p, Hoatz, AW209491, Mir5119, mmu-miR-3064-5p, mmu-miR-3112-3p, mmu-miR-344g-5p, Cmtm2b, 1700081H04Rik, Mir680-2, Mir3470a, mmu-miR-142-3p, mmu-miR-151-5p, mmu-miR-299b-5p, Nhlh2,
Odz1, mmu-miR-345-3p, mmu-miR-181b-5p, mmu-miR-222-3p, Mir207, Cerox1, Dlgap1, Fmo3, Cbln2, Phactr1, Runx2, mmu-miR-680, Pals2, mmu-miR-877-3p, Mir6387, Grhl1, Mir3473b, mmu-miR-344d-2-5p, Spata17, Mir1945, mmu-miR-148b-3p, mmu-miR-504-3p, Erp29, Relch, Fgg,
Pla2g2c, mmu-miR-669e-3p, Rfc1, Rplp1, Rps27rt, Mir217, Pfkm
